Set: Angle Closure Glaucoma
Species: Homo sapiens
Database: Enrichr library DisGeNET
Set type: genes associated with a disease
Resource: https://www.disgenet.org

Genes (33):
- ABCC5 (ATP binding cassette subfamily C member 5)
- ACD (ACD shelterin complex subunit and telomerase recruitment factor)
- ADM (adrenomedullin)
- C10orf53 (chromosome 10 open reading frame 53)
- CDC42 (cell division cycle 42)
- CHAT (choline O-acetyltransferase)
- CLU (clusterin)
- COL11A1 (collagen type XI alpha 1 chain)
- DCLK3 (doublecortin like kinase 3)
- EPDR1 (ependymin related 1)
- FERMT2 (FERM domain containing kindlin 2)
- GLIS3 (GLIS family zinc finger 3)
- HTR3C (5-hydroxytryptamine receptor 3C)
- HTR3D (5-hydroxytryptamine receptor 3D)
- LOXL1 (lysyl oxidase like 1)
- MFRP (membrane frizzled-related protein)
- MMP9 (matrix metallopeptidase 9)
- MT-CO2 (mitochondrially encoded cytochrome c oxidase II)
- MTHFR (methylenetetrahydrofolate reductase)
- OGG1 (8-oxoguanine DNA glycosylase)
- PARL (presenilin associated rhomboid like)
- PCMTD1 (protein-L-isoaspartate (D-aspartate) O-methyltransferase domain containing 1)
- PLEKHA7 (pleckstrin homology domain containing A7)
- PRSS56 (serine protease 56)
- PTGS2 (prostaglandin-endoperoxide synthase 2)
- RAC1 (Rac family small GTPase 1)
- RASA1 (RAS p21 protein activator 1)
- RGS6 (regulator of G protein signaling 6)
- SPARC (secreted protein acidic and cysteine rich)
- ST18 (ST18 C2H2C-type zinc finger transcription factor)
- TFAP2B (transcription factor AP-2 beta)
- VAV3 (vav guanine nucleotide exchange factor 3)
- VSX2 (visual system homeobox 2)
